# imaginal disc-derived wing vein morphogenesis (GO:0008586)

Organism: Drosophila melanogaster
Source: FlyEnrichr library GO Biological Process 2018
Set type: genes annotated to a Gene Ontology biological process

Genes (48):
- ast (asteroid)
- Bap170 (Brahma associated protein 170kD)
- brm (brahma)
- bs (blistered)
- ck (crinkled)
- cnk (connector enhancer of ksr)
- cv-c (crossveinless c)
- dachs (dachs)
- dally (division abnormally delayed)
- Delta (delta)
- dpp (decapentaplegic)
- Dys (Dystrophin)
- Egfr (Epidermal growth factor receptor)
- emc (extra macrochaetae)
- gbb (glass bottom boat)
- Gug (Grunge)
- H (Hairless)
- heph (hephaestus)
- Hipk (Homeodomain interacting protein kinase)
- Hs3st-B (Heparan sulfate 3-O sulfotransferase-B)
- hyx (hyrax)
- l(2)gd1 (lethal (2) giant discs 1)
- Lpt (Lost PHDs of trr)
- Mad (Mothers against dpp)
- mor (moira)
- msk (moleskin)
- Nedd4 (Nedd4)
- net (net)
- osa (osa)
- px (plexus)
- Raf (Raf oncogene)
- Ras85D (Ras oncogene at 85D)
- rho (rhomboid)
- rl (rolled)
- salm (spalt major)
- salr (spalt-related)
- shn (schnurri)
- Snr1 (Snf5-related 1)
- Socs36E (Suppressor of cytokine signaling at 36E)
- sog (short gastrulation)
- spen (split ends)
- step (steppke)
- Su(dx) (Suppressor of deltex)
- Su(H) (Suppressor of Hairless)
- tay (tay bridge)
- tld (tolloid)
- tok (tolkin)
- vn (vein)
